Organism: Mus musculus
Source: Gene Ontology annotations
Aspect: biological process
Evidence codes: IDA direct assay; IEA electronic annotation; IMP mutant phenotype; ISO sequence orthology; ISS sequence or structural similarity

Genes annotated directly (15):
- G6pd2 (glucose-6-phosphate dehydrogenase 2): involved in, ISO
- Nemp1 (nuclear envelope integral membrane protein 1): involved in, IMP PMID:36215313
- Klf1 (Kruppel-like transcription factor 1 (erythroid)): acts upstream of or within, IMP (occurs in blood; results in maturation of erythrocyte) PMID:7753195
- Pla2g10 (phospholipase A2, group X): acts upstream of or within, IMP PMID:26828067
- Hba-x (hemoglobin X, alpha-like embryonic chain in Hba complex): acts upstream of or within, IMP (results in maturation of erythroid progenitor cell) PMID:7926723; IMP (results in maturation of erythrocyte) PMID:7926723
- G6pdx (glucose-6-phosphate dehydrogenase X-linked): involved in, ISO
- Klf2 (Kruppel-like transcription factor 2 (lung)): acts upstream of or within, IMP PMID:15947087
- Bap1 (Brca1 associated protein 1): involved in, IMP PMID:22878500
- Ntrn4it1 (netrin 4, intronic transcript 1): acts upstream of or within, IMP PMID:35315911
- Tal1 (T cell acute lymphocytic leukemia 1): acts upstream of or within, IMP (occurs in blood; results in maturation of erythrocyte) PMID:18550854; IMP (occurs in spleen; results in maturation of erythrocyte) PMID:18550854; IMP (results in maturation of erythrocyte) PMID:18550854
- Hemgn (hemogen): acts upstream of or within, IMP (occurs in liver; happens during embryo development) PMID:35297980; ISS PMID:35297980
- Zbtb7a (zinc finger and BTB domain containing 7a): involved in, IMP PMID:26816381; IEA; ISO
- Heatr3 (HEAT repeat containing 3): involved in, ISS; IEA; ISO
- Ercc2 (excision repair cross-complementing rodent repair deficiency, complementation group 2): acts upstream of or within, IMP PMID:17020410
- L3mbtl3 (L3MBTL3 histone methyl-lysine binding protein): acts upstream of or within, IDA PMID:15889154

Shown not to apply (1):
- Ankle1 (ankyrin repeat and LEM domain containing 1): involved in, IMP PMID:27010503

Further genes annotated to more specific terms (6):
- Plek2 (pleckstrin 2)
- Diaph3 (diaphanous related formin 3)
- Hdac6 (histone deacetylase 6)
- Rac1 (Rac family small GTPase 1)
- Rac2 (Rac family small GTPase 2)
- Bloodlinc (Bloodlinc, erythroid developmental long intergenic non-protein coding transcript)

GO term: erythrocyte maturation
A developmental process, independent of morphogenetic (shape) change, that is required for an erythrocyte to attain its fully functional state.
Identifier: GO:0043249
Synonyms: RBC maturation; red blood cell maturation
Parent terms: is a cell maturation; part of erythrocyte development
Child terms with annotated genes: enucleate erythrocyte maturation (7)
